Organism: Homo sapiens
Source: Human Phenotype Ontology gene annotations

Genes with this phenotype in their diseases (1):
- ASPN (asporin): osteoarthritis susceptibility 3 (OMIM:607850)

Phenotype: Osteoarthritis of the first carpometacarpal joint
Identifier: HP:0006226
Parent terms: is a Osteoarthritis of the small joints of the hand
